GO Molecular Function Annotations 2023
Organism: Homo sapiens
Source: Harmonizome
curated annotations of genes with molecular functions

HSD17B10 (isoursodeoxycholate 7-beta-dehydrogenase (NAD+) activity)
PEX7 (peroxisome matrix targeting signal-2 binding; Interacting selectively and non-covalently with a type 2 peroxisome targeting signal, a nonapeptide with a broad consensus sequence of (R/K)-(L/V/I)-(XXXXX)-(H/Q)-(L/A/F). (Gene Ontology, GO_0005053))
HNRNPC, PRPF39 (pre-mRNA 5'-splice site binding)
PPP1CB (myosin-light-chain-phosphatase activity; Catalysis of the reaction: myosin light-chain phosphate + H2O = myosin light chain + phosphate. (Gene Ontology, GO_0050115))
ING3, KAT5, NAA40 (histone H2A acetyltransferase activity)
GATD1 (glyoxalase III activity; Catalysis of the reaction: methylglyoxal + H2O = D-lactate. (Gene Ontology, GO_0019172))
PHGDH (phosphoglycerate dehydrogenase activity; Catalysis of the reaction: 3-phosphoglycerate + NAD+ = 3-phosphohydroxypyruvate + NADH + H+. (Gene Ontology, GO_0004617))
P2RY1, P2RY11 (G protein-coupled ATP receptor activity; Combining with adenosine and transmitting the signal to a heterotrimeric G-protein complex to initiate a change in cell activity, activated by ATP. (Gene Ontology, GO_0045031))
KYNU (3-hydroxykynureninase activity)
SLC12A1, SLC12A2, SLC12A3 (potassium:sodium symporter activity)
XYLB (xylulokinase activity; Catalysis of the reaction: D-xylulose + ATP = D-xylulose 5-phosphate + ADP + 2 H(+). (Gene Ontology, GO_0004856))
SLC16A9, SLC22A16, SLC22A4, SLC22A5, SLC6A14 (carnitine transmembrane transporter activity; Enables the directed movement of carnitine across a membrane. Carnitine is a compound that participates in the transfer of acyl groups across the inner mitochondrial membrane. (Gene Ontology, GO_0015226))
BAK1 (porin activity; Catalysis of the transfer of substances, sized less than 1000 Da, from one side of the membrane to the other. The transmembrane portions of porins consist exclusively of beta-strands which form a beta-barrel. They are found in the outer membranes of Gram-negative bacteria, mitochondria, plastids and possibly acid-fast Gram-positive bacteria. (Gene Ontology, GO_0015288))
SLC13A2 (fumarate transmembrane transporter activity)
AKR1C3 (dihydrotestosterone 17-beta-dehydrogenase activity; Catalysis of the reaction: 5alpha-dihydrotestosterone + NAD+ = 5alpha-androstane-3,17-dione + NADH. (Gene Ontology, GO_0035410))
HERC5, UBE2E1, UBE2E2, UBE2L6 (ISG15 transferase activity; Catalysis of the transfer of ISG15 from one protein to another via the reaction X-ISG15 + Y --> Y-ISG15 + X, where both X-ISG15 and Y-ISG15 are covalent linkages. (Gene Ontology, GO_0042296))
BAZ1B (histone H2AXY142 kinase activity)
JMJD6 (histone H3R2 demethylase activity; Catalysis of the removal of a methyl group from arginine at position 2 of the histone H3 protein. (Gene Ontology, GO_0033746))
ALDH3A2 (medium-chain-aldehyde dehydrogenase activity)
SLU7, U2AF1, U2AF1L4, U2AF2, ZRSR2P1, ZRSR2 (pre-mRNA 3'-splice site binding; Interacting selectively and non-covalently with the pre-mRNA 3' splice site sequence. (Gene Ontology, GO_0030628))
ADH5 (formaldehyde dehydrogenase activity; Catalysis of the reaction: formaldehyde + H(2)O + NAD(+) = formate + 2 H(+) + NADH. (Gene Ontology, GO_0018467))
SLC25A29 (high-affinity lysine transmembrane transporter activity; Catalysis of the transfer of lysine from one side of a membrane to the other. In high-affinity transport the transporter is able to bind the solute even if it is only present at very low concentrations. (Gene Ontology, GO_0005292))
MBOAT4 (serine O-acyltransferase activity; Catalysis of the transfer of an acyl group to an oxygen atom on the serine molecule. (Gene Ontology, GO_0016412))
HSD3B1, HSD3B2, HSD3B7 (3-beta-hydroxy-delta5-steroid dehydrogenase activity; Catalysis of the reaction: a 3-beta-hydroxy-delta(5)-steroid + NAD+ = a 3-oxo-delta(5)-steroid + NADH + H(+). (Gene Ontology, GO_0003854))
ALPG, ALPI, ALPL, ALPP, CILP, CILP2 (alkaline phosphatase activity; Catalysis of the reaction: an orthophosphoric monoester + H2O = an alcohol + phosphate, with an alkaline pH optimum. (Gene Ontology, GO_0004035))
FCER1A (high-affinity IgE receptor activity)
ACP3 (thiamine phosphate phosphatase activity; Catalysis of the hydrolysis of thiamine phosphate. (Gene Ontology, GO_0042131))
CALM1, CALM2, CALM3, GNAS (adenylate cyclase activator activity)
HASPIN, VRK1 (histone H3T3 kinase activity; Catalysis of the transfer of a phosphate group to the threonine-3 residue of the N-terminal tail of histone H3. (Gene Ontology, GO_0072354))
KHK (ketohexokinase activity; Catalysis of the reaction: ATP + D-fructose = ADP + D-fructose 1-phosphate. (Gene Ontology, GO_0004454))
